Disease: Multiple suture craniosynostosis
Species: Homo sapiens
Database: DisGeNET, all sources
UMLS: C4021161
Class: Finding

Score 0.1 to 0.3 (12):
- ARVCF (ARVCF delta catenin family member)
- COMT (catechol-O-methyltransferase)
- ERF (ETS2 repressor factor)
- FGFR2 (fibroblast growth factor receptor 2)
- GP1BB (glycoprotein Ib platelet subunit beta)
- RREB1 (ras responsive element binding protein 1)
- TBX1 (T-box transcription factor 1)
- HIRA (histone cell cycle regulator)
- UFD1 (ubiquitin recognition factor in ER associated degradation 1)
- CDK13 (cyclin dependent kinase 13)
- SEC24C (SEC24 homolog C, COPII component)
- JMJD1C (jumonji domain containing 1C)
